Organism: Homo sapiens
Source: Enrichr library Rummagene transcription factors
Set type: gene sets mined from supplementary tables of open-access papers
Resource: https://rummagene.com/

Genes (140):
ACTB, ADGRE2, ADGRE5, ADGRG1, AKNA, ANXA1, ARHGAP15, ARID5B, ARL4C, ATM, ATP8B2, BIRC3, CCL4, CCL4L1, CCL4L2, CCL5, CCND2, CCNL1, CD247, CD6, CD74, CD81, CD8A, CLEC2D, COTL1,
CRIP1, CST7, CTSC, CTSW, CYBA, CYLD, CYRIB, DUSP1, DUSP2, EEF2, EFHD2, EVI2B, FAM107B, FLNA, FLT3LG, FXYD5, FYN, GATA3, GLIPR1, GNG2, GPR183, GSTK1, GSTP1, GZMA, GZMB,
GZMH, GZMK, H3-3A, H3-5, HCST, IKZF3, IL2RB, IL7R, IRF1, ITGA4, ITGAL, ITGB2, JUN, JUNB, KLRD1, KRT1, LBH, LDHB, LGALS1, LITAF, LTB, LYAR, MAL, MAP3K1, MDFIC,
MYBL1, NFKBIA, NHERF1, NKG7, NOSIP, OGA, OGT, PAG1, PARP8, PLAC8, PLP2, PPP2R5C, PRF1, PRKCB, PRKCH, PRMT2, PTGER2, PTP4A2, PTPRC, PXN, RAB27A, RAB29, RAP1B, RAP1BL, RBM38,
RBM39, RGCC, RNF213, RPL11, RPL13A, RPL28, RPL34, RPL36, RPL39, RPL8, RPLP0, RPLP0P6, RPLP1, RPS12, RPS4X, RPS8, RUNX3, S100A10, S100A11, S100A4, SELL, SMDT1, SORL1, SRGN, SRSF7,
SSBP4, STT3B, SYNE1, TAB2, TAGLN2, TCF7, TGFBR3, TIMP1, TMEM123, TOB1, TPT1, TPT1P8, VIM, ZBTB44, ZFP36

Gene list: PMC7961017-41467 2021 21928 MOESM4 ESM.xlsx-Naive GATA3 FIGURE 2-GeneSymbol GATA3
Study: PMC7961017
